Disease: distal arthrogryposis type 5
Species: Rattus norvegicus
Database: Rat Genome Database disease ontology annotations
Description: A distal arthrogryposis characterized by distal arthrogryposis with ocular abnormalities that has material basis in heterozygous gain of function mutation in the PIEZO2 gene on chromosome 18p11.22-p11.21.
Identifier: DOID:0111608
Synonyms: arthrogryposis-oculomotor limitation-electroretinal anomalies syndrome; arthrogryposis with oculomotor limitation and electroretinal abnormalities; DA5; DAIIB; distal arthrogryposis type IIb; distal arthrogryposis with ophthalmoplegia
Parent terms: is a distal arthrogryposis; is a autosomal dominant disease; is a ophthalmoplegia; is a retinal disease
Evidence codes: ISO sequence orthology

Genes annotated directly (1):
- Piezo2 (piezo-type mechanosensitive ion channel component 2): ISO from OMIM; ISO from ClinVar PMID:24726473
